GO term: magnesium ion transport
Species: Xenopus tropicalis
Database: Gene Ontology annotations
Description: The directed movement of magnesium (Mg) ions into, out of or within a cell, or between cells, by means of some agent such as a transporter or pore.
Identifier: GO:0015693
Parent terms: is a metal ion transport
Child terms with annotated genes: magnesium ion transmembrane transport (4)
Aspect: biological process
Evidence codes: IBA biological aspect of ancestor; IEA electronic annotation; ISS sequence or structural similarity

Genes annotated directly (4):
- tusc3 (tumor suppressor candidate 3): acts upstream of or within, IEA
- cnnm4 (cyclin and CBS domain divalent metal cation transport mediator 4): involved in, IBA
- mmgt1 (membrane magnesium transporter 1): acts upstream of or within, ISS
- magt1 (magnesium transporter 1): acts upstream of or within, IEA

Genes annotated directly: acts upstream of or within, IEA | involved in, IBA (7):
- MGC108429 (MGC108429 protein)
- nipal1 (NIPA-like domain containing 1)
- nipa2 (NIPA magnesium transporter 2)
- nipal2 (NIPA-like domain containing 2)
- nipal3 (NIPA-like domain containing 3)
- nipa1 (NIPA magnesium transporter 1)
- nipal4 (NIPA-like domain containing 4)

Further genes annotated to more specific terms (2):
- tmem94 (transmembrane protein 94)
- mrs2 (magnesium transporter MRS2)
